Tracheoesophageal Fistula
Rattus norvegicus, Rat Genome Database disease ontology annotations

Abnormal passage between the ESOPHAGUS and the TRACHEA, acquired or congenital, often associated with ESOPHAGEAL ATRESIA.

Identifier: DOID:9008498
Synonyms: Esophagotracheal Fistula; Esophagotracheal Fistulas; Tracheoesophageal Fistulas
Parent terms: is a tracheal disease; is a Respiratory Tract Fistula; is a Esophageal Fistula
Child terms with annotated genes: Feingold syndrome (1); esophageal atresia/tracheoesophageal fistula (23); VACTERL association (23); Martinez-Frias Syndrome (1)
Evidence codes: IEP expression pattern; ISO sequence orthology

Genes annotated directly (5):
- Bmp4 (bone morphogenetic protein 4): IEP PMID:16818050
- Fgfr2 (fibroblast growth factor receptor 2): IEP PMID:15065023
- Pcsk5 (proprotein convertase subtilisin/kexin type 5): ISO from CTD PMID:18519639
- Pigo (phosphatidylinositol glycan anchor biosynthesis, class O): ISO from ClinVar PMID:25741868
- Rab3gap2 (RAB3 GTPase activating non-catalytic protein subunit 2): ISO from ClinVar PMID:32641753

Further genes annotated to more specific terms (42):
Shank1, Tubb4a, Gli3, Kmt2d, Gli2, Chd7, Fancb, Cdh23, Smad6, Add1, Ep300, Ctnna3, Klhl17, Rfx6, Hnf1b, Qsox1, Foxf1, Itsn1, Sall1, Tcf4, Tlr9, Dync2h1, Mycn, Baz1a, Hoxd13,
Kif1a, Nog, Sclt1, Loxhd1, Alx4, Ogt, Pax3, Myh14, Polr2b, Tbc1d32, Trap1, Shh, Fn1, Cplane2, Zic3, Ift172, Pten
